Organism: Arabidopsis thaliana
Source: Gene Ontology annotations
Aspect: biological process
Evidence codes: IBA biological aspect of ancestor; IDA direct assay; IEA electronic annotation; IMP mutant phenotype

Genes annotated directly (4):
- AAH (allantoate amidohydrolase): acts upstream of or within, IMP PMID:16496096; IDA PMID:19935661; IMP PMID:23940254 | involved in, IEA
- ALN (allantoinase): acts upstream of or within, IMP PMID:14976234; IMP PMID:23940254
- UAH (ureidoglycolate amidohydrolase): acts upstream of or within, IDA PMID:19935661 | involved in, IBA; IEA
- UGLYAH (ureidoglycine aminohydrolase): acts upstream of or within, IDA PMID:19935661; IMP PMID:23940254 | involved in, IBA

GO term: ureide catabolic process
The chemical reactions and pathways resulting in the breakdown of ureide, which is the organic form of nitrogen in nitrogen fixing and transporting plants with the release of ammonium.
Identifier: GO:0010136
Synonyms: ureide breakdown; ureide catabolism; ureide degradation
Parent terms: is a catabolic process
